GOBP_MONOCARBOXYLIC_ACID_TRANSPORT
Mus musculus, MSigDB 2026.2.Mm, GO biological process

monocarboxylic acid transport

Exact source: GO:0015718

Members (200):
Abcb11, Abcb4, Abcc1, Abcc2, Abcc3, Abcc4, Abcd1, Abcd2, Abcd3, Abcd4, Abcg2, Acacb, Ace, Acsl1, Acsl3, Acsl4, Acsl5, Acsl6, Agtr2, Akt1, Akt2, Anxa1, Apoe, Aqp8, Aqp9,
Arv1, Atp5pf, Atp8b1, Avpr1b, Bdkrb2, Casr, Cd36, Ceacam1, Ceacam2, Ces1a, Ces1e, Ces1f, Ces1g, Cldn2, Cpt1b, Cpt2, Crabp1, Crabp2, Crot, Cyp4f15, Drd2, Drd3, Drd4, Edn1, Emb,
Eprs1, Erfe, Fabp1, Fabp12, Fabp2, Fabp3, Fabp4, Fabp5, Fabp6, Fabp7, Fabp9, Fis1, Gm4984, Got2, Hnf1a, Hrh2, Hrh3, Il1a, Il1b, Irs2, Kcnj8, Kiss1r, Lep, Lhcgr, Lyn,
Lypla1, Map2k6, Mapk9, Mfsd2a, Mif, Mip, Mpc1, Mpc2, Myc, Nherf1, Nmb, Nmur2, Nos2, Ntsr1, Oc90, Oxt, P2rx7, P2ry2, Pla2g10, Pla2g12a, Pla2g12b, Pla2g1b, Pla2g2c, Pla2g2d, Pla2g2e,
Pla2g2f, Pla2g3, Pla2g4a, Pla2g4f, Pla2g5, Pla2g6, Pla2r1, Plin2, Pmp2, Pnpla8, Ppard, Pparg, Proca1, Ptges, Ptgs2, Rbp1, Rbp2, Rbp7, Repin1, Rps6kb1, Slc10a1, Slc10a2, Slc10a3, Slc10a4, Slc10a5,
Slc10a6, Slc10a7, Slc16a1, Slc16a11, Slc16a12, Slc16a13, Slc16a14, Slc16a3, Slc16a4, Slc16a5, Slc16a6, Slc16a7, Slc16a8, Slc16a9, Slc17a5, Slc22a1, Slc22a13, Slc22a19, Slc22a2, Slc22a22, Slc22a26, Slc22a27, Slc22a28, Slc22a29, Slc22a3,
Slc22a30, Slc22a6, Slc22a7, Slc22a8, Slc25a12, Slc25a17, Slc25a20, Slc25a35, Slc26a6, Slc26a7, Slc27a1, Slc27a2, Slc27a3, Slc27a4, Slc27a5, Slc27a6, Slc2a1, Slc43a3, Slc51a, Slc51b, Slc5a12, Slc5a6, Slc5a8, Slc6a11, Slc6a12,
Slc6a13, Slc6a8, Slco1a1, Slco1a4, Slco1a5, Slco1a6, Slco1a7, Slco1a8, Slco1b2, Slco1c1, Slco2a1, Slco2b1, Slco3a1, Slco4a1, Spx, Sstr4, Stard10, Syk, Thbs1, Tnf, Tnfrsf11a, Tnfsf11, Tspo2, Ucp2, Zdhhc5
